# RS102895

Organism: Homo sapiens
Source: Probes & Drugs

Targets (10):
- ALOX15 (arachidonate 15-lipoxygenase): biochemical pActivity 4.5
- CCR2 (C-C motif chemokine receptor 2): antagonist; biochemical pActivity 6.3
- CYP3A4 (cytochrome P450 family 3 subfamily A member 4): biochemical pActivity 5.1
- FTL (ferritin light chain): biochemical pActivity 4.45
- LEF: biochemical pActivity 5.0
- MAPK1 (mitogen-activated protein kinase 1): biochemical pActivity 4.65
- MAPT (microtubule associated protein tau): biochemical pActivity 4.45
- REP: biochemical pActivity 4.7
- TP53 (tumor protein p53): biochemical pActivity 4.55
- TSHR (thyroid stimulating hormone receptor): biochemical pActivity 6.0
